Organism: Homo sapiens
Source: KEA3, BioGRID 2021 library
Content: binding partners from BioGRID

Interacting proteins (19):
- AHCYL2 (adenosylhomocysteinase like 2)
- APP (amyloid beta precursor protein)
- BTRC (beta-transducin repeat containing E3 ubiquitin protein ligase)
- DCAF5 (DDB1 and CUL4 associated factor 5)
- ELAVL1 (ELAV like RNA binding protein 1)
- FBXW11 (F-box and WD repeat domain containing 11)
- FLNC (filamin C)
- GRIPAP1 (GRIP1 associated protein 1)
- HSP90AA1 (heat shock protein 90 alpha family class A member 1)
- HSP90AB3P (heat shock protein 90 alpha family class B member 3, pseudogene)
- LATS1 (large tumor suppressor kinase 1)
- LZTR1 (leucine zipper like post translational regulator 1)
- MARK2 (microtubule affinity regulating kinase 2)
- MARK3 (microtubule affinity regulating kinase 3)
- PPP1R12A (protein phosphatase 1 regulatory subunit 12A)
- PRKAA1 (protein kinase AMP-activated catalytic subunit alpha 1)
- UBXN7 (UBX domain protein 7)
- USP7 (ubiquitin specific peptidase 7)
- VIRMA (vir like m6A methyltransferase associated)

Kinase: NUAK2 (NUAK family kinase 2)
